Organism: Homo sapiens
Source: Enrichr library ARCHS4 TFs Coexp
Set type: genes whose expression correlates most with the named gene across public RNA-seq samples
Resource: http://amp.pharm.mssm.edu/archs4

Genes (299):
AC005042.2, AC005189.6, AC005488.11, AC006153.3, AC009120.3, AC069257.6, AC069282.6, AC136352.3, ACVR2A, AMD1P3, AMFR, ANAPC10P1, ANKFY1, ANKHD1, ANKRD36C, AP5S1, APC, APOL2, ARHGAP9, ARRDC3, ASCC1, ASLP1, ATF7, ATOSA, BAZ2B,
BCL10, BICD1, BNIP3P9, BTF3P12, C1orf52, C2CD4A, C3orf49, C3orf62, C6orf62, C8orf33, CATIP, CCDC121, CCDC179, CCDC191, CCDC200, CCR6, CD200R1, CDK5RAP1, CENPCP1, CEP76, CFL1P1, CHD2, CHD8, CNOT6, CNTRL,
CPNE8, CPT1C, CSNK2A2, CSTPP1, CTA-331F8.1, CTC-421K24.1, CTD-2010I16.1, CTD-2114J12.1, CTD-2666L21.1, CYP4F35P, DAAM1, DCAF12L2, DDX5, DENND4A, DIABLO, DIRC3, DMTF1, DNAJC16, DPY19L2P1, DSTYK, DUOXA2, DXO, EARS2, EIF4A2P3, ELAC1,
EPG5, FER, FMO4, GAD1, GCNT3, GHRL, GJA1P1, GNRHR2P1, GOLGA8K, GOLGA8Q, GOLGA8R, GOLGA8S, GPR155, GPR21, GRIP1, GSTM5, HAPSTR1, HCG4B, HECTD3, HLA-L, HNRNPA3P10, HNRNPH2, HYAL3, IFT80, INSL6,
IP6K2, ITGB8, KANSL2, KB-67B5.12, KCNK10, KDM5A, KLHL27, KLHL28, KRABD2, KRT17P7, LANCL3, LDHAL6CP, LEMD3, LL0XNC01-116E7.4, LRIG2, LUC7L, LUM, LYSMD2, MARCKS, MCMDC2, MDM4, MEIS1, METTL17, MIER1, MRPS31P5,
MTCO2P19, MTCYBP3, MTND6P18, MTO1, NBPF10, NBPF14, NEK3, NFKBIA, NUDT16L2P, OPN1SW, OSER1, OSGEPL1, OXSM, PAAF1, PAN3, PARP4P1, PCNPP5, PDK1, PEX1, PGDP1, PIGG, PIK3C3, PLEKHF1, POGZ, POU5F2,
PPIP5K2, PSTK, PTGDR, PTPN3, PWWP3B, RAB2B, RAD52, RARB, RBM23, RBM39, RBM48, RBM6, RBM8A, RFTN2, RGPD5, RGS17P1, RIC1, RNF168, RNF216, RNF216P1, RP1-217P22.2, RP11-139K1.2, RP11-155G14.5, RP11-19G24.1, RP11-217O12.1,
RP11-236F9.2, RP11-255H23.5, RP11-274J7.3, RP11-278C7.1, RP11-317B7.2, RP11-337C18.4, RP11-343C2.10, RP11-355K23B.1, RP11-369G6.2, RP11-390P2.2, RP11-429A20.2, RP11-462D18.2, RP11-466F5.6, RP11-51F16.9, RP11-526D8.11, RP11-56B16.1, RP11-56M3.1, RP11-611O2.3, RP11-646I6.3, RP11-697H9.5, RP11-697N18.3, RP11-793H13.10, RP11-793H13.12, RP13-93L13.1, RP3-415N12.1,
RP3-425C14.6, RP3-509L4.3, RP4-603I14.3, RPL7AP4, RPS19P3, RPS2P41, RPS2P45, RPSAP41, RRN3P1, RRN3P2, RSPRY1, SAMD12, SCAPER, SCTR, SCUBE1, SCUBE3, SEC22A, SETD5, SH2D1B, SHISA2, SIGLEC7, SKP1, SLC1A3, SLC35F1, SLITRK6,
SMAD5, SMC5, SNTG1, SPECC1L-ADORA2A, SRGAP2C, SRPRB, ST13P6, ST6GALNAC3, STK17A, STYX, SUPT20H, SYTL4, TARBP1, TAS2R15P, TBCK, TBL1XR1, TCF12, TCF4, TERF2, THAP1, THOC5, TM2D1, TMED6, TMEM17, TPTE2P2,
TRAFD1, TRAV39, TRDMT1, TRNAU1AP, TRO, TRPV1, TSC1, TSNAXIP1, TTF2, TUT4, TXLNA, UBE2FP1, UBE2G1, UBE2Q2P2, USP3, USP39, VEZT, WASHC4, WDR73, WHAMM, WNT3, XDH, XRRA1, XXBAC-BPG248L24.12, YJU2B,
ZBTB43, ZCCHC7, ZFP90, ZFY, ZNF101, ZNF14, ZNF169, ZNF195, ZNF197, ZNF227, ZNF235, ZNF37BP, ZNF426, ZNF44, ZNF441, ZNF527, ZNF559-ZNF177, ZNF627, ZNF709, ZNF781, ZNF84, ZNF878, ZNF93, ZSCAN9

Gene set: ZNF211 human tf ARCHS4 coexpression
